ABaraapapaa
Caenorhabditis elegans, Alliance of Genome Resources curated wild-type expression

embryonic cell

Identifier: WBbt:0006455
Parent terms: is a embryonic cell

Genes expressed here (3):
- elt-6 (Transcription factor elt-6): (Nematoda Life Stage, in situ reporter) PMID:11532911
- ced-3 (Cell death protein 3 subunit p17): (Nematoda Life Stage, in situ reporter) PMID:26657541
- egl-18 (Putative transcription factor egl-18): (Nematoda Life Stage, in situ reporter) PMID:11532911
